Organism: Homo sapiens
Source: ChEA3 tissue library, skin
Content: genes co-expressed with the factor in samples of this tissue

Co-expressed genes (300):
HMGB1P19 MTCO1P27 RP11-815I9.5 PATE3 OTULIN SNRPGP9 AC004920.2 CYP4A22 HIGD1AP1 ZNF286B RP11-640N20.1 NOC3L HHIPL2 TAS2R13 CTAGE8 HYAL3 LY6G5B RPL12P20 SMNDC1 AC011290.5 RP3-520B18.1 RP11-158L12.2 RP11-332O19.2 SALL1 UTP20
NDUFA5P11 AC011295.1 AF013593.1 CYP27C1 KRT18P31 RP11-147I3.1 USP15 TCERG1 CTC-534B23.1 RP1-290F12.3 RP11-834C11.7 THAP3 SRIP2 SPART MTMR9 ZNF33A ZNF507 AC005776.1 SACM1L KIAA1143 KANSL2 COX4I1P1 GALNT1 MOB1B CH17-39B16.1
EIF4A1P1 RP11-365D23.4 CTDSPL2 IL1RAP TENT4B LRRC74BNL ACSM5P1 NAB1 GLRXP1 CAMSAP1 MBTD1 REST PI4K2B CILK1 PIKFYVE KB-1205A7.1 PPM1B NEURL1 DEPDC7 RP11-1060J15.5 MSL2 ISL1 SNX16 ZNF418 SENP2
RP11-1085N6.1 MTCO2P27 NEK4 ZNF135 RP11-232D9.1 P2RY1 SASS6 ZNF561 YTHDC1 RP11-458F8.1 PHF20L1 PCYT1A CCNT2 ZNF217 NAP1L2 ZBTB6 BRWD3 LAMTOR3 CD2AP TJP1 HOMER1 RP11-1415C14.3 LEMD3 AK4 SPPL3
CH17-262O2.2 PPP4R3A CISD2 RP11-1023L17.1 RP11-526D8.7 AC017078.1 NFYB SHTN1 MAPK8 ATF1 CLINT1 RIOX1 KIF21A PSMD5 RP11-15J10.1 PARG MED14 PABIR1 SLMAP UBE4B DYNC1LI2 PCDHA13 SP4 ZNF800 LSM14A
AP1AR SUDS3 CNOT7 KRAS FAM135A ZNF236 ZBTB39 AP000347.4 PUS7 ADSS2 MYLK4 KDM2B MIER3 GPBP1L1 ZNF550 TSPAN13 ANKRD13C SLC20A1 UBXN7 FAM76B RASAL2 FRMD8P1 SLC4A8 STX3 INO80
HEATR5B YTHDC2 CPEB3 ACBD3 NR1D2 SLC19A2 PANK1 ZDHHC17 MAP4K3 GRIP1 RAB6A SIAH1 ARHGAP12 ASAP2 RP11-569G9.7 WDR20 ZRANB2 MED23 GLB1L3 PAXBP1 DLG5 HESX1 RASA2 USP6 PRRC1
ARHGEF35 LDLRAD3 TMPRSS11GP RAD23B PLEKHA1 ZNF273 RAB14 STK24 BMP7 CD9 HNRNPH1 HIPK1 ETV7 PAQR3 OTUD7A NPTN RP11-193H5.7 C2orf69 RAB6C CLDN8 ARGLU1 SS18L1 KCNAB1 AXIN2 SMIM13
TMX1 AC006116.20 RBM12B VPS36 ZBTB18 RP11-484D2.3 CAAP1 PTMA PHYHIPL PREPL SRPK1 BCL11B ZFAND6 OTUD1 CNOT6 PIK3CB H3-3A DDX52 NDUFA5 MKRN1 ID4 JARID2 MTX3 NHSL1 CTD-2290C23.1
DENND5B CDX4 RMND5A TET3 EAF1 YTHDF1 CA13 XK GCH1 PLPP6 PANK3 CHD7 RAB40A L3MBTL1 MIGA1 EVI5 TRA2A PDCD4 AUTS2 NPY1R RNPC3 CARNMT1 KLRF2 SMARCA5 TFAP2C
CTD-2347I17.1 SMARCAD1 CLIP4 SLC25A32 ZNF711 ZNF677 CDC37L1 B4GALT6 MAL2 ARFGEF1 CLCN3 YTHDF2 NCEH1 SRSF2 GLCCI1 RP11-290L1.4 RAB3GAP2 GJA1 KLRA1P MOB4 CLCN4 BTC ZDHHC20P1 CREBBP HOOK1
TAF4 DNAJB6 ANKRD18EP KLF5 TRIM36 GATM ISOC1 CUL4A RALA ARL6IP6 STK26 SYNJ1 GPATCH8 TRIT1 PCMTD1 OSBPL11 AC021876.4 CDH15 UBE2E2 OCLN SLC22A5 RP11-35D5.4 NSMCE3 ZSWIM6 SEH1L

Transcription factor: PRDM10 (PR/SET domain 10)
